ZNF445 (Homo sapiens): relations recorded in curated interaction databases

ZNF445 interacts with APOBEC3C (BioGRID) [PMID 33961781]; APP (IntAct/BioGRID) [PMID 28514442, 33961781]; CACNG5 (IntAct/BioGRID) [PMID 28514442, 33961781]; CBX1 (IntAct/BioGRID) [PMID 26496610]; CBX5 (IntAct/BioGRID) [PMID 24981860]; CCDC6 (IntAct/BioGRID) [PMID 28514442, 33961781]; CUL3 (BioGRID) [PMID 35563538]; CUL9 (BioGRID) [PMID 33961781]; EIF2B5 (BioGRID) [PMID 33961781]; GLI4 (BioGRID) [PMID 33961781]; HNRNPH1 (BioGRID) [PMID 26760575]; KRT40 (BioGRID) [PMID 33961781]; LDOC1 (BioGRID) [PMID 33961781]; LURAP1 (BioGRID) [PMID 33961781]; MRFAP1L1 (BioGRID) [PMID 33961781]; NDEL1 (IntAct/BioGRID) [PMID 28514442, 31413325, 33961781]; NOP2 (BioGRID) [PMID 33961781]; NOTCH2 (BioGRID) [PMID 33961781]; NXF2 (IntAct/BioGRID) [PMID 28514442, 33961781]; NXF2B (IntAct/BioGRID) [PMID 28514442, 33961781]; OASL (BioGRID) [PMID 33961781]; PIAS4 (BioGRID) [PMID 33961781]; PPP2R1B (BioGRID) [PMID 24981860]; PRKRA (BioGRID) [PMID 33961781]; PRR3 (BioGRID) [PMID 33961781].
ZNF445 interacts with PURG (BioGRID) [PMID 33961781]; RPL17 (BioGRID) [PMID 33961781]; RPL28 (BioGRID) [PMID 33961781]; RPL3 (BioGRID) [PMID 33961781]; RPL36 (BioGRID) [PMID 33961781]; RPS3 (BioGRID) [PMID 33961781]; SETDB2 (IntAct/BioGRID) [PMID 28514442, 33961781]; SGO1 (BioGRID) [PMID 24981860]; SKIDA1 (BioGRID) [PMID 33961781]; SRSF4 (BioGRID) [PMID 33961781]; SYT12 (IntAct/BioGRID) [PMID 28514442, 33961781]; TIMM50 (BioGRID) [PMID 33961781]; TRIM25 (BioGRID) [PMID 29117863]; TRIM28 (IntAct/BioGRID) [PMID 28514442, 33961781]; TRIM52 (BioGRID) [PMID 33961781]; VIRMA (BioGRID) [PMID 29507755]; ZBTB47 (BioGRID) [PMID 33961781]; ZKSCAN8 (BioGRID) [PMID 33961781]; ZNF169 (IntAct/BioGRID) [PMID 28514442, 33961781]; ZNF232 (IntAct/BioGRID) [PMID 28514442, 33961781]; ZNF263 (IntAct/BioGRID) [PMID 28514442, 33961781]; ZNF287 (BioGRID) [PMID 33961781]; ZNF324B (IntAct/BioGRID) [PMID 28514442, 33961781]; ZNF396 (IntAct/BioGRID) [PMID 26186194, 28514442, 33961781]; ZNF460 (BioGRID) [PMID 33961781].
ZNF445 interacts with ZNF467 (BioGRID) [PMID 33961781]; ZNF483 (IntAct/BioGRID) [PMID 28514442, 33961781]; ZNF543 (BioGRID) [PMID 33961781]; ZNF707 (IntAct/BioGRID) [PMID 26186194, 28514442, 33961781]; ZNF71 (IntAct/BioGRID) [PMID 28514442]; ZSCAN20 (IntAct/BioGRID) [PMID 26186194, 28514442, 33961781]; ZSCAN23 (BioGRID) [PMID 33961781].